Organism: Homo sapiens
Source: DisGeNET, all sources
Class: Disease or Syndrome

Score below 0.1, mostly text-mined (16):
CRP, APOC3, FABP2, IL6, JAK2, MDK, CCL2, SELE, TLR4, TNF, PROCR, CXCL16, IL21, BTBD8, GPIHBP1, MMS

Disease: Necrosis of pancreas
UMLS: C0267953
